Organism: Homo sapiens
Source: miEAA, NPInter mature

microRNAs (24):
- hsa-miR-1202
- hsa-miR-125b-2-3p
- hsa-miR-15a-3p
- hsa-miR-15b-3p
- hsa-miR-16-1-3p
- hsa-miR-1827
- hsa-miR-195-3p
- hsa-miR-218-1-3p
- hsa-miR-26a-1-3p
- hsa-miR-26a-2-3p
- hsa-miR-3127-5p
- hsa-miR-330-3p
- hsa-miR-335-3p
- hsa-miR-423-3p
- hsa-miR-424-3p
- hsa-miR-4279
- hsa-miR-4316
- hsa-miR-4326
- hsa-miR-455-3p
- hsa-miR-497-3p
- hsa-miR-670-3p
- hsa-miR-6838-5p
- hsa-miR-888-3p
- hsa-miR-940

microRNA set: NFS1
